Organism: Gallus gallus
Source: Gene Ontology annotations
Aspect: molecular function
Evidence codes: IBA biological aspect of ancestor; IEA electronic annotation

Genes annotated directly (1):
- SIRT5 (sirtuin 5): enables, IBA; IEA

GO term: protein-glutaryllysine deglutarylase activity
Catalysis of the reaction: N(6)-glutaryl-L-lysyl-[protein] + NAD+ + H2O = 2''-O-glutaryl-ADP-D-ribose + nicotinamide + L-lysyl-[protein].
Identifier: GO:0061697
Parent terms: is a NAD-dependent protein lysine deacylase activity
